Transcription factor: ZBTB16 (zinc finger and BTB domain containing 16)
Species: Homo sapiens
Database: ChEA3 tissue library, upper GI
Content: genes co-expressed with the factor in samples of this tissue

Co-expressed genes (300):
FKBP5, PRUNE2, SORBS1, KLF9, NIBAN1, SVIL, PDK4, GPX3, HIPK3, PKD1, TLN1, TMTC1, TACC1, TNS1, SYNPO2, PALLD, PLIN4, LPP, KCNMA1, MAMDC2, HSPG2, PPP1R12B, GSN, RP11-958N24.1, AOX1,
LRP1, ADH1B, CSRP1, C3, FBXO32, IL6ST, RP13-36G14.3, C7, PTPRS, ARRDC4, CNN1, CACNA1H, LAMA2, ANTXR2, ITGA1, FLNC, ITGA7, ACACB, SOD3, TNXB, CCDC69, CTB-133G6.1, VWF, DAAM2, SORBS2,
LAMB2, MAOA, PGM5, ZHX3, UBR4, RP11-1212A22.1, MYOC, HLF, SLMAP, MBNL1, SMTN, PPP1CB, GALNT15, CLIC4, DOCK11, PODN, MYH11, ZNF106, NACC2, RHOB, PRELP, GLUL, FLNA, TMEM252, JPH2,
HSPB7, NT5DC3, AHNAK, ABCC1, ZBTB47, NDUFB5P2, SAMHD1, RNF213, TXNIP, MACF1, AC096921.2, AC013461.1, RP11-430H12.2, RNF133, ADCY5, ASB5, RP11-578F21.10, ATL3, PKD1P1, CBX7, PCDHGA4, IGSF9B, C4A, FHL1, SPEG,
HSPB8, VPS13D, ITGA5, PER1, IRAG1, EPHA7, TIMP3, RP11-47G11.2, YBX1P4, AQP1, CACNA1C, GPR150, TPM2, TSC22D3, PIK3R1, CRIM1, ITPR1, BMP2KL, SH3D19, AKAP13, CHRDL1, FYCO1, RP11-49K24.9, LTBP1, RP11-114M1.3,
STON1, ATP10A, CDCA4P4, MED13L, LCN6, RP11-351O1.4, AC121251.1, NRP2, CEBPD, ATP6V1G1P4, DMD, NKD1, RASSF3, TAGLN, AC130360.7, MESTP1, MICAL2, AC013264.1, TNRC18P1, ASB2, LONRF1, FAM90A20, TMEM47, SYDE2, RAB11FIP1P1,
ZNF33BP1, RP11-177N22.2, PPP1R12C, SUMO2P8, HTR2B, LAMC1, AC094019.4, SUN2, CCN5, DES, SETD7, PRDX3P4, ITGB3, ARHGAP10, HMCN1, EOGT, ITGAV, TEAD1, MSRB3, MTRNR2L10, AC003989.4, IL5, KIF1C, NTN1, RP11-41L14.1,
PCDHGA7, RP11-346E8.1, PLXNB1, FOSL2, AC003080.4, CALD1, TNS2, EHBP1L1, PYGB, SYNE1, OR13E1P, KANK2, AOC3, LNPEP, AMOTL1, INMT, PLN, RP11-478C6.1, SFRP5, HERC1, GAS6, INPP5A, ABCA1, RNF138P1, SKI,
MYLK, STAB1, RNF148, RP11-358D17.1, RP11-631M6.3, KMT2D, PDE4DIP, RP11-537E18.1, SCARA5, MAN1A1, LTBP2, CRISPLD2, SDCBPP1, RP5-1049G16.4, CST9, PTGIS, ITPKB, KRT18P57, YBX1P8, SMYD1, UBE2CP3, LOC100421166, ADARB1, CASQ2, RPL31P20,
FGL2, DGKD, KRT17P8, TCF3P1, CDC42BPB, BCL6, SLC2A3P2, SEBOX, NANOGP8, NPR1, PNPLA7, ARHGEF17, EPAS1, PHB1P6, GPD1L, WWTR1, USP9X, MYZAP, RALGAPA2, MTND4P14, SCML2P2, AK3P5, MFGE8, RP11-472I20.6, RP1-224A6.8,
ABCA6, COL4A6, SLC1A7, RP11-462H3.2, PTGS1, HUWE1, LRIG1, TPM1, CPXM2, POU5F1P4, GS1-165B14.2, ATP8A2P2, ESYT2, ADAMTS15, RP1-182O16.2, RPL7L1P9, NRXN3, PPEF2, DYNC1H1, ZNF415P1, USP53, MAPK4, RP11-974F13.5, VIT, FCGR2C,
JCAD, GTF2A1L, CILP, SORT1, CCDC50, COL8A2, RP11-57K17.1, GABRA5, PIP5K1C, MAPK9, IRS2, COL12A1, TGFBR2, AGL, AQP7P4, TRAK2, CYP2A7, TACR2, EML2, CYBRD1, NANOGP5, SMG1P3, HECTD4, PDZRN3, NANOGP7
